Organism: Homo sapiens
Source: Enrichr library Virus-Host PPI P-HIPSTer 2020
Set type: human proteins that interact, or are predicted to interact, with a virus or viral protein
Resource: http://phipster.org/

Genes (94):
FASLG SIGLEC6 PARP4 NPM1 MYBPHL TMIGD1 KALRN EGFR SFN MSN BARD1 YWHAG ALPK2 TRA CRTAM CD7 L1CAM CDK2 NBN CTLA4 CD200R1 YWHAQ STAT3 FLNA YWHAB
VARS1 LILRB2 LILRB1 KAZALD1 ARHGEF4 SUMO1 CEACAM21 CD8A STAT1 PARP1 BTNL10P ROR2 TRIB3 ITGA4 TTN IGFBP7 PFAS PDGFRL SRC IGSF5 FGF2 GRAPL VCPIP1 UBC PTPRF
ATM YWHAE CD200R1L JAM2 CD300A CTNNB1 ESR1 TRGV3 DIAPH1 PSMD4 KIR3DS1 EZR SUMO2 NRG2 GRB2 UBD BRCA1 SRPK2 SCN2B BAG3 B2M ECT2 FLNC DTX3 VCAM1
SMAD3 FN1 PAXIP1 CSNK2A1 GSK3B LRRC24 ALPK3 YWHAZ MYBPC2 XRCC1 MUSK RAD23B TRB LIG4 TREM2 YWHAH MPZL3 VSTM2B RAPH1

Gene list: Human adenovirus 22 50.0 kDa protein (gene: E3)
